Gene set: PMC5316841-ncomms14405-s4.xlsx-Hoja1-Heat Shock Proteins And Other HSF1 Gene Targets Expression In The HD Brain Hodges Et Al 2015 HSF1
Species: Homo sapiens
Database: Enrichr library Rummagene transcription factors
Study: PMC5316841
Set type: gene sets mined from supplementary tables of open-access papers
Resource: https://rummagene.com/

Genes (80):
ALK, BID, BMS1, CBFA2T3, CCT2, CCT5, CCT8, CHD3, CHST11, CLTC, CRYM, DAZ1, DAZ2, DAZ3, DAZ4, DAZL, DLGAP1, DNAJA2, DNAJA4, DNAJB5, DNAJC12, DNAJC5, DNAJC6, DNAJC7, DNAJC8,
E2F3, EIF4A2, FKBP4, FOXP1, FTCD, GNG7, HCN2, HSP90AB1, HSP90AB3P, HSPA14, HSPA8, HSPBP1, HSPH1, KCNN1, LARGE1, MACROH2A1, MAD1L1, MATR3, ME1, MICAL2, MRPL12, MTSS1, NOP16, NRG1, NYAP2,
PGK1, PRKCB, PRKN, PTPRN2, PTPRS, RANBP3, RANGAP1, RAPH1, RUSC1, SEMA6C, SERAC1, SHANK2, SIN3B, SLC35F3, SNAP29, SPTAN1, SRPK2, STAT6, STIP1, STX6, SYT7, TMEM132A, TNFRSF8, TRAF3, TRIO,
UBB, UBE2B, UBQLN1, ZFPM1, ZFYVE28
